MIDODRINE HYDROCHLORIDE
Homo sapiens, DSigDB

Evidence: text mining of abstracts

Genes named with it (2):
- ALB (albumin): PMID 21544034, 21824281, 23189227, 22801062, 21703199, 20833118
- DDR2 (discoidin domain receptor tyrosine kinase 2): PMID 24958443, 20718882, 20842568, 21160608, 20869620
